CHiP NANOG-18700969
Mus musculus, Enrichr library ESCAPE

Study: PMID:18700969
Set type: gene sets from embryonic stem cell studies: binding targets, perturbation responses, interactions and screen hits
Resource: http://www.maayanlab.net/ESCAPE/

Genes (344):
Kif1b, Csnk2a1, NM_177259, NM_009242, NM_198645, Mob2, Csrnp3, Sh3gl2, NM_178216, Hsdl2, NM_010202, Kctd9, NM_031398, Frat2, Wwtr1, Itga3, Vangl1, Rras, Fzd5, NM_016761, Igfbp2, Stk38l, Commd3, Glul, Bcat1,
NM_001033193, Prss8, Tnfrsf19, NM_029277, Impact, Ephx2, Zswim1, NM_201395, NM_175628, NM_178922, NM_009574, Arrb1, Pmaip1, Mical1, Mtss1, NM_020572, NM_024174, Akap12, NM_016716, Eras, NM_027941, Dctn5, Fscn1, Hdc, Ptgfrn,
Ifitm1, Serinc5, Abcb1a, Msx2, Gsta4, Dido1, NM_178205, NM_153571, Stambpl1, Zfhx3, NM_013611, Tiam1, Sox12, Fundc1, Hars2, Sacs, Dll1, Vldlr, Stat4, Ggps1, Prss50, Ooep, Pcyt1b, NM_007989, Pnpla3,
Niban2, Adam23, Shroom3, Sycp3, Lpar6, Ddah1, Eefsec, NM_001033954, Dab1, Cdx2, Micu1, Vim, NM_178192, Asb1, Tymp, Syncrip, C130073F10Rik, Adam17, Cyyr1, Dusp6, BC027828, AK122525, Fbxw11, Polr3gl, Cntfr,
Enah, Cds1, Gadd45g, B3gnt7, NM_001039126, Snai1, Nr0b1, NM_001033988, Acp6, H1f2, NM_172605, Tmsb10, Hspb1, Clpb, Lrrc2, Spp1, Ccng2, NM_001038231, Nsmaf, Mlec, Itfg2, Unc5b, Id1, Rlim, NM_001025264,
Actn3, Sub1, Phc1, Scarb2, Fut9, Tubb4b, Cd59a, Jarid2, Dusp4, Tmem208, Fignl1, NM_026693, Hmgn5, Ccn1, Pdlim1, Ngfr, NM_153521, NM_001013371, Mycl, Rcn1, Bcl2l1, Emb, NM_019643, Slc7a3, NM_175312,
Rpia, Eloa, Thoc1, Chchd10, Ntan1, Stag3, BC013481, NM_028060, Hnrnpf, Spry4, Slc39a4, Hexb, Btla, NM_008619, NM_201396, Slc2a3, Ppp1r10, Neurod1, NM_013737, Mob4, NM_008235, Upp1, Cradd, NM_023529, Slc6a15,
Gbx2, Bcor, NM_177152, Ncoa5, Eno1, Id3, Lrrn4, Sfrp1, NM_001037719, Fgd1, Mcf2, Hmga2, Slc46a3, NM_008652, NM_016689, Slc25a40, Scd1, NM_028016, Prmt8, NM_009727, NM_001039392, Fn1, Kit, Tcl1, NM_178193,
Map6, Cachd1, NM_007737, Zfp296, Slc4a2, NM_178202, Lurap1l, Dppa3, Fgfbp1, Irgm1, Pold3, NM_019459, Kat6b, Igf2, Dpp4, Sulf2, Lrrc28, Adh7, Rmnd5b, Ephb4, NM_178211, 2510039O18Rik, Ptch1, Oas1a, NM_001038999,
Rbbp7, Bphl, Dnmt3l, Lpar4, Slit2, Hck, Rbpj, Ddx28, NM_133721, Nanp, Sall1, Sall4, Sqstm1, Itpka, Snx13, BC060615, Tubb2b, Noct, NM_001039692, Lrpap1, Hs6st2, Gstt1, NM_016736, Msantd3, Cd38,
Rpap1, Tpd52, NM_054095, Pdgfa, D630039A03Rik, Susd6, Nefl, Enc1, Zfp422, Ralgps2, Ankrd6, Csnk1a1, Chmp2a, Fam162a, NM_178057, Laptm4b, Gtf3c6, Abcg1, Ldhb, Lbr, Cyp1b1, Gja1, Slc16a1, F11r, Amfr,
Drc8, Echs1, Tm9sf3, Gjb3, Thbs2, BC030335, Stk35, Nectin3, Ap1s2, TCTE3, NM_001024712, Plpp1, NM_153404, Anp32a, NM_134005, Slc7a7, Ncoa3, Ifitm2, Zwint, Snapc3, Calca, Etv5, Tprkb, Rhbdd2, Slc25a36,
Os9, Slc68a1, Rela, NM_053173, NM_024221, Tmem109, NM_001025263, Pphln1, Hoxa1, Socs3, Arl6ip5, Ncam1, Rhob, NM_172765, Tspan9, Parvb, NM_009556, Grsf1, Pax6, Pcdh8, Sod2, Zbtb18, Yipf5, Cobl, Dnajc6,
Fcho2, Clmb, Notch4, Banf1, NM_001024713, Ipmk, Tuba4a, Gng3, Igf2bp2, Map3k3, Bpnt1, Cdk2ap2, Trib2, Col18a1, Bmi1, NM_001038635, Rb1, Cryzl1, Pcnt
